Phenotype: Primary hyperparathyroidism
Organism: Homo sapiens
Source: Human Phenotype Ontology gene annotations
A type of hyperparathyroidism caused by a primary abnormality of the parathyroid glands (e.g., adenoma, carcinoma, hyperplasia). Primary hyperparathyroidism is associated with hyercalcemia.
Identifier: HP:0008200
Parent terms: is a Hyperparathyroidism

Genes with this phenotype in their diseases (12):
- MEN1 (menin 1): Multiple endocrine neoplasia type 1 (ORPHA:652, very frequent); hyperparathyroidism 1 (OMIM:145000); Familial isolated hyperparathyroidism (ORPHA:99879, very frequent); 1 more
- YY1 (YY1 transcription factor): Insulinoma (ORPHA:97279, frequent)
- GCM2 (GCM transcription factor 2): hyperparathyroidism 4 (OMIM:617343, 19/19); Familial isolated hyperparathyroidism (ORPHA:99879, very frequent)
- GNA11 (G protein subunit alpha 11): familial hypocalciuric hypercalcemia 2 (OMIM:145981)
- CDKN1B (cyclin dependent kinase inhibitor 1B): Multiple endocrine neoplasia type 1 (ORPHA:652, very frequent); multiple endocrine neoplasia type 4 (OMIM:610755, 1/1)
- ARMC5 (armadillo repeat containing 5): Cushing syndrome due to bilateral macronodular adrenocortical disease (ORPHA:189427, very rare)
- GNAS (GNAS complex locus): Cushing syndrome due to bilateral macronodular adrenocortical disease (ORPHA:189427, very rare)
- KDM1A (lysine demethylase 1A): Cushing syndrome due to bilateral macronodular adrenocortical disease (ORPHA:189427, very rare)
- CASR (calcium sensing receptor): neonatal severe primary hyperparathyroidism (OMIM:239200)
- AP2S1 (adaptor related protein complex 2 subunit sigma 1): familial hypocalciuric hypercalcemia 3 (OMIM:600740)
- CDC73 (cell division cycle 73): Parathyroid carcinoma (ORPHA:143, obligate); Hyperparathyroidism-jaw tumor syndrome (ORPHA:99880, obligate); hyperparathyroidism 1 (OMIM:145000); 1 more
- CDKN2B (cyclin dependent kinase inhibitor 2B): Multiple endocrine neoplasia type 1 (ORPHA:652, very frequent)
